# metaphase chromosome alignment

Organism: Xenopus tropicalis
Source: Gene Ontology annotations
Aspect: biological process
Evidence codes: IBA biological aspect of ancestor; IEA electronic annotation; ISS sequence or structural similarity

A chromosome localization process whereby chromosomes are positioned in a specific order and orientation at the metaphase plate (spindle equator), during chromosome segregation. This alignment ensures that each daughter cell will receive the correct number of chromosomes during cell division.

Genes annotated directly (5):
- cenpf (centromere protein F): involved in, IBA
- incenp (inner centromere protein): involved in, IBA
- ndc80 (NDC80 kinetochore complex component): acts upstream of or within, ISS
- rad50 (RAD50 homolog, double strand break repair protein): acts upstream of or within, IEA
- spice1 (spindle and centriole associated protein 1): involved in, IBA

Further genes annotated to more specific terms (21):
knl1, eml4, cenpc, ska3, mad1l1, ccnb1, cul3, ankrd53, ska1, mapre1, seh1l, TGas113e22.1, znf207, abraxas2, tex14, aurkb, cenpe, ccnb1.2, spdl1, abraxas1, champ1

Identifier: GO:0051310
Parent terms: is a chromosome localization; part of nuclear chromosome segregation
Child terms with annotated genes: mitotic metaphase chromosome alignment (16); attachment of spindle microtubules to kinetochore (16); meiotic metaphase chromosome alignment (1)
